# PD139439

Organism: Homo sapiens
Source: Probes & Drugs

Targets (4):
- FAAH (fatty acid amide hydrolase): covalent; biochemical pActivity 7.02
- MGLL (monoglyceride lipase): cellular pActivity 6.22
- TRPA1 (transient receptor potential cation channel subfamily A member 1): cellular pActivity 6.82
- TRPV1 (transient receptor potential cation channel subfamily V member 1): cellular pActivity 5.82
